dilated cardiomyopathy 2D
Homo sapiens, Alliance of Genome Resources disease annotations

A dilated cardiomyopathy that is characterized by neonatal onset of severe cardiomyopathy, with rapid progression to cardiac decompensation and death unless the patient undergoes heart transplantation and that has material basis in homozygous or compound heterozygous mutation in the RPL3L gene on chromosome 16p13.

Identifier: DOID:0081160
Synonyms: CMD2D
Parent terms: is a autosomal recessive disease; is a dilated cardiomyopathy
Evidence codes: IAGP association of genotype and phenotype

Associated genes (1):
- RPL3L (ribosomal protein L3 like): implicated, IAGP
